Effector Chondrocyte, knee
Homo sapiens, Human Reference Atlas ASCT+B tables

Located in: Articular Cartilage of femur
Organ: knee
References: https://doi.org/10.1136/ard-2022-223227

Gene markers (3):
IGFBP7, STC2, CHAD
